Organism: Mus musculus (genes given as human orthologs)
Source: Harmonizome dataset MPO Gene-Phenotype Associations
Set type: phenotype
Association: gene-phenotype associations from phenotyping studies of knockout mice
Measurement: association by various assays depending on phenotype

Genes (11):
- DLX5 (distal-less homeobox 5)
- FIGN (fidgetin, microtubule severing factor)
- GATA3 (GATA binding protein 3)
- HMX2 (H6 family homeobox 2)
- HMX3 (H6 family homeobox 3)
- HOXA1 (homeobox A1)
- LMO4 (LIM domain only 4)
- LMX1A (LIM homeobox transcription factor 1 alpha)
- OTX1 (orthodenticle homeobox 1)
- SIX1 (SIX homeobox 1)
- TBX1 (T-box transcription factor 1)

Gene list: absent semicircular canals
missing organ of balance; consists of three bony tubes within which the semicircular ducts are located (Mammalian Phenotype Ontology, MP_0000036)
Link: http://www.informatics.jax.org/searches/Phat.cgi?id=MP:0000036
